Organism: Homo sapiens
Source: ChEA3 tissue library, muscle
Content: genes co-expressed with the factor in samples of this tissue

Co-expressed genes (300):
NEURL4, GFOD3P, BAHD1, GFER, ZSWIM8, OGFOD2, WDR24, AP000347.4, TEPSIN, CRAMP1, E2F4, RP11-274B21.2, ZNF205, NRN1L, C6orf47, ZBTB45, RNF166, MRPS2, GRAMD1A, TMEM265, PCBP2, SPNS1, STRIP1, ABHD16A, SLX1B,
LLNLF-173C4.1, SULT1A2, PLA2G15, RP11-106M3.2, AGAP10P, PDPK1, RIPOR1, RNF126, FKBP4, ALX3, CYP4F25P, POMT1, RP11-795F19.5, RP11-574K11.31, SULT1A3, RP11-384K6.6, ARMC5, PRPF31, PDPR, SERHL2, C20orf204, SULT1A4, GPR146, SAPCD1, CELF6,
RP11-496H1.1, AGAP7P, PPP1R35, POLDIP2, RP11-274B21.3, E4F1, RP11-392E22.5, THTPA, ACR, CFAP410, SLX1A, CHRM1, SLC45A4, PIK3R6, ZSWIM9, AC027682.1, RP11-274B21.12, TMEM139, ABHD11, LIAT1, SPDYE18, EDC4, KRTAP5-2, ATG9B, RP11-96L14.7,
NAA60, RP11-403P17.5, CYP4F29P, VPS51, RP11-81A22.5, KCNE2, RP11-505K9.4, MANEAL, TDH, GCSHP3, RP3-465N24.5, VPS11, TSSK1A, NOL12, NRG2, SFTA2, OOSP1, CSPG4P5, AGAP4, AC213203.1, PCBP1, RP11-322N21.2, MC1R, RP11-1221G12.2, CPLX3,
MROH1, GPS2, GLUD1P3, RHOBTB2, HLA-J, AC090958.5, SMIM2, HCG22, MSH5-SAPCD1, MAZ, RP11-475I24.9, HLA-DRB6, MT1X, FAM187B2P, OR7E101P, RP11-15B24.3, RP11-213G2.1, RNASE2, LMAN1L, OPLAH, CEACAM20, MBLAC1, AC025263.3, RP11-551L14.8, REG3A,
PPP1R2P1, GLUD1P6, GS1-600G8.4, IGHE, SIGLEC22P, RP11-343C2.7, RNASE7, RP11-1223D19.2, WFIKKN2, RP11-322E11.6, UOX, XXBAC-BPG32J3.20, ENPP7P3, TMEM247, RAB44, FAM25A, RP11-262H14.11, ZFP92, ZNF593, WHR1B, ANTXRL, AP002884.2, MUC22, HCG27, RP11-69H7.2,
SKOR1, CLEC20A, GIMD1, THAP3, CTD-2285G11.1, ZBTB45P1, GJB4, RP11-182J1.14, RP11-402G3.5, METTL17, RP11-204M4.2, CYP2G1P, RP11-763B22.3, RNF186, PFN1P3, RP11-586K12.13, RP11-343C2.9, TMEM61, C11orf97, FAM25BP, SAA2-SAA4, ANTXRLP1, RP5-937E21.8, GS1-259H13.13, C3orf85,
TCL1B, CYP4F2, OR5H5P, RP4-614O4.11, RP11-433C9.3, CYP4A26P, RP11-6L6.2, PGBD4P3, RP11-108M9.5, ESRRAP2, RP11-369J21.13, INCA1, TOMM40, RP11-77K12.5, AC144568.4, RP11-141C7.5, SLC25A29, RP11-73B2.6, PSPC1P1, RP11-248C1.3, AGAP6, MRPL35P3, OVCA2, MS4A15, RP11-96C23.11,
RAB40AL, RP11-848G14.2, PDZK1P1, SIGLEC6, AC004381.8, NUDT14, CTD-2666L21.1, ZNRF2P2, RNF2P1, XX-FW81066F1.2, NR2E3, RNASE3, LA16C-306E5.2, HSFY2, NME2P1, AC005779.2, IMPA1P1, EIF4ENIF1, EEF1DP2, C14orf93, RP11-508N22.9, RP11-131M6.1, AC007389.1, RP11-403I13.4, AGAP13P,
GLYCTK, CTC-479C5.6, TEX21P, C3orf86P, RP11-104G3.2, RP11-335G20.7, CHST4, R3HDM2, RP13-644M16.4, RP11-529I21.2, PRSS2, TGFBR3L, ATXN3L, PPP1R2P2, HSD3B1, CSPG4P4Y, DEFB131A, AC016582.2, LILRA3, RP11-192N10.2, AC018804.6, MIPEPP3, TRIM26BP, PPP1R2P6, RP11-211N8.3,
RP11-844P9.2, AC003958.1, KRT41P, RP11-113K21.3, CSPG4P3Y, ANKRD62P1, CAPN3, MAGEB17, ENPP7P2, RAB1B, RP11-697N18.3, AC131097.4, XXBAC-BPG181B23.6, SMURF2P1, SRD5A2, RP4-803A2.2, GBGT1, NUP210P3, FOXK2, RP5-1061H20.3, OR5BT1P, NAPRT, PAIP2, PGA5, GPR162,
GRIFIN, IFITM4P, OR6E1P, RP11-346J10.2, NKX6-2, ENDOU, AL365273.1, RIOX1, RNY4P13, DEFB109B, SNX18P2, RPSAP41, GAPDHS, TRGV3, CTD-2547E10.6, RP11-382B18.5, RP11-536P16.4, PARP4P3, RP11-55J15.2, MTA1, RP11-434D12.1, HMGN2P15, RP11-274B21.13, RP11-746M1.8, PRSS51

Transcription factor: ZNF316 (zinc finger protein 316)
